# Rora (RAR-related orphan receptor alpha)

Organism: Mus musculus
Source: ChIP-Atlas target genes
Method: ChIP-seq peaks within 1 kb of the transcription start site, averaged over public experiments; at most 1,000 genes are listed

Genes ranked by mean peak score (1000):
Stx16, Med23, Mrpl44, Nme1, Mrpl1, Eif3f, Galk2, Cops2, Ube2j2, Tatdn3, Nsl1, Mrpl30, Mitd1, Mrps31, Nuf2, Dus1l, Trp53rkb, Drg2, Acp2, Chordc1, Btbd8, Nup54, Rbm34, Lsg1, Commd2,
Ccdc57, Mrpl39, Opa1, Dmap1, Mphosph10, Mcee, Krr1, Tmem242, Usp30, Ppip5k2, Gin1, Mrpl3, Vps25, Snrnp27, Psmg3, Ndufa12, Dcp1a, Fra10ac1, Cnot10, Cstf2t, Uspl1, Fam149b, Ecd, Mrps18c, Helq,
Slc33a1, Rpl29, Yipf2, Timm29, Taco1, Cdk5rap1, Ap3s2, Cacybp, Wdr36, Pex3, Alkbh3, Adat2, Banp, Trp53rka, Utp3, Gtf3c3, Wdr31, Sec22b, Sugct, Mplkip, Tut1, Bms1, Srp19, Dhx33, Sec13,
Sf3a3, Psmf1, Kctd5, Mrpl21, Ighmbp2, Ap1g1, Ndufaf1, Dnttip2, Snrpd3, Gucd1, Klhl20, Tmem101, Tma16, Edc4, Mrpl20, Cdc16, Rrp15, Ift38, 1700037C18Rik, Rps7, Yju2, Nudt15, Mkrn3, Acsf3, Fam8a1,
Dpy19l4, Top3b, Klhdc4, Zfp11, Dad1, Abhd4, Aar2, Ccar2, Zfp560, Rbbp5, Rab33b, Golga3, Mtg1, Nsfl1c, Cfap298, Vps51, Fbxw8, Rps19bp1, 5730455P16Rik, Dffb, Cep104, Sdhaf3, Ndufc2, Tbc1d7, Zfp668,
Zfp646, Trub2, Ndufs7, Srek1ip1, Cwc27, Gtse1, Ptpn21, Mkrn2, Slc39a3, Nvl, Hemk1, Wdr25, Wars1, Ints12, Gstcd, Rbm28, Exosc4, Ndufs3, Kbtbd4, Pcid2, Cul4a, Ttc4, Anapc5, Prrg2, Nosip,
Mnat1, Tefm, Dnajc24, Mtbp, Mrpl13, Mettl9, Wdr24, Dhodh, Fem1b, Psmg1, Chchd2, Fibp, Gtf3c5, Brf2, Mlec, Antkmt, Nkap, Ift56, Zmpste24, Ints5, Vps52, Rps18, Ino80b, Tmem222, Dcaf10,
Txnl4b, Dhx38, 2310057M21Rik, Rnf185, Rad54l2, Gtf2h4, Stx18, Mterf4, Haus6, Pdss1, Ints14, Eif4e2, Supt7l, Slc4a1ap, Mrpl53, Polr1b, Nelfb, Agk, Pemt, Isy1, Bbs1, Nsa2, Gfm2, Ccz1, Zbtb45,
Ddost, Tor1aip2, Tor1aip1, Mrpl58, Tnpo3, Gtf2h2, Uqcc6, Ndufs1, Man2c1, Eef1b2, Bag6, Gemin7, Sar1b, Naa35, Ssbp1, Trmu, Mtmr9, Timm9, 2700049A03Rik, Psph, Cct6a, Ccnc, Ddx56, Ccdc91, Zfp408,
Arl6ip4, Cops4, 1110038F14Rik, Smg8, Rexo4, Ndufb3, Hycc2, Eef1ece2, Eef1akmt4, Alg3, Nmnat1, Lzic, Tbc1d19, Zfp770, Wdr11, Nudcd3, Tars2, Rttn, Pih1d2, Nkapd1, Acbd6, Them4, Mrpl48, Gtpbp3, Pigq,
Fam227b, Dtwd1, Mrps34, Eme2, Rmp24, Las1l, Mbtps2, Lrriq3, Fpgt, Zdhhc6, Vti1a, Ankrd40, Mrpl16, Tmem41b, 4930453N24Rik, Nol8, Cenpp, Snrnp200, 1810024B03Rik, Vps45, Cstpp1, Fam98b, Ppp1r11, Tmem69, Ddx1,
Cbs, Ybey, Mcm3ap, B4galt7, Trip4, Asmt, Nol12, Cpsf1, Neu3, Vmp1, Uba5, Ptrh2, Acad11, Coq3, Aaas, Psmc2, Dohh, Ublcp1, Ddx18, Fbxl15, Mtif2, Ddx55, Aurkaip1, Ppil3, Nif3l1,
Zc3hc1, Ceacam1, Ptcd2, Mrps27, Ube3b, Kctd10, Eif1ad, Banf1, Chchd5, Rtel1, Oga, Zfp959, Zfp433, Gm32687, Senp1, Pfkm, Cpped1, Polr3b, Trdmt1, Dnajc2, Med17, Itgb3bp, Efcab7, Dpagt1, Tbp,
Dbp, Tmem68, Tgs1, Stoml2, Zfp119a, Champ1, Lrpprc, Slc15a4, Ruvbl1, Otud7b, Slx4ip, Mkks, Tmprss6, Nxt2, Zer1, Gpatch8, Tada3, Arpc4, Rpl37, Sharpin, Maf1, Tsen15, Bloc1s6, Nudt5, Cdc123,
Mrpl40, Hira, Phrf1, H3c6, Rita1, Ddx54, Atp6v0a1, Stard3, Oasl1, Rgl2, Ip6k2, Nop16, Higd2a, Etfbkmt, Paxip1, Wdr83os, Wdr83, Frat1, Appl2, Xrcc5, Tyw5, Rdh14, Maip1, Mtor, Nbn,
Calm3, Smg7, Vps13b, Cdk5rap2, Map2k5, Ssr2, Zfp579, Atf6b, Sspn, Dguok, Ahctf1, Vamp1, Fcna, Pira2, Gskip, Atg2b, Tssk6, Ndufa13, Gabpa, Atp5pf, Gatd1, Ankrd13a, Tmem70, Invs, Erp44,
Rpl22, Kifc5b, Ubqln1, H4c3, Fbxo22, Slc39a13, Trmt112, Prdx5, Pik3r3, Aldh4a1, Pira1, Slc43a2, Kifc1, Cic, Cd300lf, Mat2a, Polg, Grpel2, Jrk, Smc3, Nifk, Cdc50a, Cd164, Pira7, Pira6,
Pira4, Pira11, Gm14548, Zbtb49, Lyar, Prkci, Zfp384, Naxe, Dnmt1, Slbp, Pirb, Rpl19, Tssc4, H4c4, Madd, Bzw2, Ankmy2, Taf15, Fam53c, Srrt, Mgst1, Cox7a2, Adcy10, Ndufs2, Trpm7,
Bmf, Pigc, 4930558K02Rik, Pfdn4, Nsun4, Hjurp, A730008H23Rik, Uchl3, Cd53, 9930111J21Rik2, Exd2, Mrpl28, Gnb2, Ubac2, Mblac1, Rps29, Nek9, Lig4, Abhd13, Zfpl1, Cdca5, Ttpa, Dpp9, Mrps11, Mrpl46,
Atrnl1, Fus, Tufm, Itgb1bp1, Cpsf3, Zfp715, Fam227a, Polr1g, Cby1, 9930111J21Rik1, Tigd5, Eef1d, Sppl2a, Igf2, Gipc1, Cnpy3, Zfp580, Frat2, Ptcd3, Polr1a, Cenpe, Oxr1, Pcyt1a, Ncbp2, Ncbp2as2,
Rab28, Tob2, Ppp4r3b, Prkdc, Mcm4, Plekhm3, Bhmt, Tcp11l2, Pknox1, Ndufaf7, Cebpz, Irf9, Foxa2, Eapp, Slmap, Heatr6, Prpf4b, Ltn1, Zc3h6, Raly, Cmc2, Cenpn, Rer1, Morn1, Zfhx4,
Samd9l, Zfp768, BC005537, Sirt4, Ptdss1, Mterf3, Slc39a6, Elp2, Sash1, Uros, Dnlz, Bccip, Ing1, Dgat2, Actr2, Eloa, Cd2bp2, Sult2a8, Tubb2a, C1rl, Trabd2b, Eif2s3x, Egln2, Kat7, Cox16,
Rps26, Ppm1l, Ufc1, Mcat, Manbal, Clec2d, Bcl10, Flcn, Wdr27, 1600012H06Rik, Thumpd3, Eif3b, Cdiptos, Cdipt, Hexim1, Hdac2, Cln8, Noxo1, Gfer, Zfp606, Rnmt, Gm5431, Mims1, Snrpb, Frmd6,
Zfp119b, Usp8, Gcc2, E2f1, Pik3cg, Uqcrh, Tchhl1, Lrrc41, Phb2, Emg1, Slc15a3, Rnf6, Prdm10, Trim41, Os9, Kif3b, Igsf6, Wasf2, C3, Acnat2, Xylb, Fyco1, Cfb, Bzw1, Atg12,
Ap3s1, Syk, Slc38a7, Plpp1, Map7d1, Apoh, Txnip, Katnal1, Actl6a, Syne1, Rdh7, Sec23ip, Ctu1, Arsg, Sh3pxd2a, Farsa, Cdt1, Trib1, Nckap1l, Rmnd5b, Atg10, Tnni2, Mettl15, Mre11a, Ankrd49,
Abraxas2, Gemin2, Tlr4, Fam219b, Use1, Slc17a4, Galnt10, Septin11, Ndufb1, Hspa5, Cpsf2, Diaph1, Mettl23, Trappc14, Eif3m, Cdkn1a, Synj1, Pcnx3, Map3k11, Ankrd13c, Mtmr14, Lrrc61, Otulin, Coq8a, Ptgr2,
Serhl, Ppp3cb, Lman2, Isoc2b, Pradc1, Cct7, Timd2, Pus10, Cfap97, Rbck1, Nars1, Hsd3b7, Pigl, Ncor1, Tecpr2, Srsf7, Mup21, Cinp, Pygo2, Pgap3, Napa, Dars2, Rpl12, Lrsam1, Cct5,
Atpsckmt, Tlr6, Hdac1, H2-Q9, H2-Q7, H4c9, Ptov1, Cspp1, Cops5, Zfp90, Nfkbil1, Atp6v1g2, Cdk12, Tst, Mpst, Eed, Tbc1d17, Rps19, Akt1s1, Vwa5a, Aqr, Atp8a1, Ldha, Wdr77, Atp5pb,
Selenop, Rpl9, Lias, Tsku, Cacul1, Sigmar1, Palb2, Dctn5, Serpinb12, Oxa1l, Rnasek, Rdm1, Psmd7, Dhx8, Cst3, Nat10, Exoc3, Selenow, Apof, Ift27, Dpp8, Srp9, Noct, Gusb, Rassf1,
Fam43a, Naxd, Nol6, Ccdc85c, Atp6v0c, Asah1, Tedc2, Nat8f7, Tmcc3, Nsun3, Ippk, Ap1m1, Fbxo33, Clec4a2, Tmem234, Eif3i, Jade1, 2010003K11Rik, Tep1, Psma2, Mrpl32, H2-Q8, H2-Q6, Get3, C5ar2,
Fkbp3, Zdhhc5, Cbll1, Epn1, Srpk2, Nfam1, Mgrn1, Edrf1, Zfp69, Spout1, Spen, Irgm2, 4833420G17Rik, Them6, Smim8, Wdfy2, Cyrib, Spink10, Fbxo38, Prr13, Nr1d1, Fbxo30, Bmal1, Sec24a, Tmem260,
Iftap, Tmem127, Ciao1, Slc30a7, Extl2, Nr0b2, Mapk14, Serpina3m, Prex1, Picalm, Gys2, Alkbh7, Srsf11, Prpf6, Fanci, Trmt10c, Tex14, Rcan1, Cuedc2, Tlr11, Bbs2, Marveld1, Timm13, Rhbdd3, Ewsr1,
Bcl7b, Nat8f6, Dhrs7b, Cfh, Tmco1, Med4, Tpgs1, Tubb4b, Arap1, Arrdc2, Ing4, Zgpat, Cyp7a1, Cttnbp2nl, Arfrp1, Ubxn8, Nolc1, Mlst8, Xrcc4, Tmem167, Slx1b, Bola2, Atg16l2, Rab5a, Gbp7,
Rsrp1, Lrwd1, Csrnp1, BC003965, Alkbh4, Wdr37, Zfp623, Ssrp1, Mrps21, Rab32, Irgq, Rpl28, Nmral1, Ubb, Napg, Sart1, Pigo, C1qa, Slc67a1, Plscr3, Pibf1, H2-Q4, Dis3, Atg101, Sqor,
Snrpb2, Rpl27, Socs2, Snap47, Jmjd4, Rnaset2b, Rnaset2a, Nlrc4, Chic2, Ric8b, Ndufa10, Ddc, Fbxl19, C1qb, Thg1l, Nip7, Cog8, Pex39, Plekhg6, Nfe2l2, Utp25, Psip1, Nup35, Mocs2, Cyp2c70,
G6pc1, Pnpla3, Catsperg1, Rab11a, Neil1, Capn10, C4b, Nags, Myl12b, Gbp10, Zfp395, Rbm12b2, Ogt, Myl12a, Btg1, Ly6g2, Trappc3, Ppid, Leo1, Deptor, Dlst, Ciao3, Pcyt2, Galnt9, Selenbp1,
Nfe2, Fcer1g, Med6, Tmed1, H4f16, Polr2a, Jun, Ptprd, Glyctk, Cyp4v3, Ahsg, Tfip11, St6gal1, Spata17, Plin4, Oplah, Mtmr6, Mettl6, Gpatch2, Eaf1, Znrf3, Prxl2a, Nup155, Fos, Mettl21a,
Exoc7, Hsp90ab1, Acadm, Sh3tc1, Scyl2, Ebna1bp2, Cfap57, Wdr3, C030006K11Rik, Timm17b, Pqbp1, Knl1, Cyp2d26, Wdr46, Pfdn6, Ap5s1, Yif1b, Nat8f4, Frg1, Tet3, Snx20, Cap1, Ubr1, Utp18, Ppt2,
Mbtd1, Cltc, Gatb, Spdye4b, Rbak, Ptpmt1, A930018P22Rik, Wfdc21, Gstp3, Apob, Smg9, Katnb1, Uroc1, Smarcal1, Nr1h2, Apcs, Pafah2, Ddx20, Mrpl12, Tstd2, Ncbp1, Meis1, Kng1, Cenpa, Atpaf1,
Aldob, Vps18, Smyd1, Mterf1b, Dennd4b, Agxt2, Accs, Nup133, Naprt, Mocs3, F10, Dpm1, Hcls1, Aass, Xrcc1, Rab5if, Hyal2, Fxyd1, Mrpl11, Creld2, Alg12, Trf, Taf13, Prepl, Pomp
